positive regulation of metalloendopeptidase activity (GO:1904685)
Mus musculus, miEAA, GO Annotations indirect mature

microRNAs (26):
- mmu-let-7b-5p
- mmu-miR-106a-5p
- mmu-miR-106b-5p
- mmu-miR-124-3p
- mmu-miR-125a-5p
- mmu-miR-125b-5p
- mmu-miR-148a-3p
- mmu-miR-148b-3p
- mmu-miR-149-5p
- mmu-miR-152-3p
- mmu-miR-17-5p
- mmu-miR-181a-5p
- mmu-miR-1927
- mmu-miR-1933-3p
- mmu-miR-1960
- mmu-miR-20a-5p
- mmu-miR-223-3p
- mmu-miR-3473c
- mmu-miR-3473d
- mmu-miR-376b-3p
- mmu-miR-450b-3p
- mmu-miR-615-5p
- mmu-miR-674-5p
- mmu-miR-7a-5p
- mmu-miR-7b-5p
- mmu-miR-93-5p
